Transcription factor: MAX (MYC associated transcriptional regulator X)
Species: Homo sapiens
Database: ChEA3, GTEx co-expression library
Content: the 300 genes whose expression follows the factor's most closely across GTEx samples

Co-expressed genes (300):
ANKRD13D, TAFAZZIN, PRR14, CDC42SE1, ATG16L2, STX10, ZNF276, YPEL3, ARHGAP27P1, RASA2, SAP25, CRTC2, UNC13D, STK38, CRLF3, SIPA1, GRK2, TOP3B, USF1, ARAP1, CLK3, CASP1, RNF166, ARHGAP27, GDPD3,
OSTF1, KATNBL1, PHF21A, ZDHHC18, TEPSIN, ZBTB34, ARHGAP25, SLC12A9, SH3BP1, AXIN1, FAM13A-AS1, GRAP2, PSMB8-AS1, SIRT7, RIT1, DBNL, JAK3, B3GNT8, H2AC6, ARHGAP45, TBC1D10C, DEF6, ANXA2R, LIMK2, HLA-B,
ITGB2-AS1, FGD3, PSTPIP1, RAB24, NUMB, GIMAP2, FMNL1, CSK, XRCC3, CCDC88B, TAGAP, GMIP, BIN2, MXD3, ZNF394, ARHGAP9, HBB, IKZF1, CDA, GPSM3, MLKL, FLT3LG, C3orf62, AOAH, NBEAL2,
CPNE1, ARHGEF1, TRAF3IP3, RNF149, IRF2, ARRB2, RHBDF2, TMEM71, TLE3, VAV1, PPM1M, MXD1, PARVG, ARHGAP30, PRKD2, FKBP15, SNX20, PGS1, ACAP1, OGFR, MEFV, H3-3A, CCDC22, ABTB1, ADAM8,
WAS, INPP5D, CARD16, LCP2, GGA3, DENND1C, PHF12, N4BP1, CD300LF, RUFY1, TET2, NPFF, NOD2, DCLRE1C, PPM1F, RBM22, ARHGAP4, MYD88, PIK3CD, DCP2, RGS19, RASAL3, PRAM1, NCF2, CEACAM3,
CARD9, FYB1, GRK6, PILRA, PCED1B-AS1, HBA2, ARHGAP15, STK10, UBASH3A, ITGAX, MYO1F, HLA-E, SCML4, LINC00173, ZBP1, NAGK, LST1, SP110, DDX1, ZNF586, SH3BP5L, CD2, CYBC1, CYTH4, GPR65,
UPP1, RHOG, LINC00649, PIK3R5, PYCARD, TMC6, MCTP2, NCF4, LRRC25, LIMD2, LYST, JAML, PBX2, CFP, LITAF, CD37, DEDD2, BTN3A1, PLCB2, AKNA, THEMIS2, TRAT1, TNFSF8, GAPT, HECA,
RBM10, VASP, CLEC4A, FRAT2, PLEKHM1, FCHSD1, LILRA1, USP4, IL16, CASP10, LINC00528, MROH6, RIN3, FGR, APOBEC3A, SIRPB1, PTPRC, RASGRP4, MAPK14, NCR1, CD3G, CCND3, PADI4, LILRB2, DPEP2,
HOTAIRM1, HLA-F, S100Z, CGAS, OSCAR, TNFSF13B, LINC00861, LILRB3, DOK3, RPS6KA1, RNF135, APBA3, TYROBP, ZNF341, RNASEL, BTN2A1, SLC15A3, PELATON, RFXANK, RNASEK, RAB44, ACAP2, IFT70A, TLR9, MFNG,
SECTM1, ALPK1, DAPP1, EVI2B, ZNF230, R3HDM4, TXK, PLBD1, SHISAL2A, CD33, IL2RG, LSP1, USP3, ARL11, TYK2, FES, ANKZF1, IL12RB1, CD300A, ADGRE2, ADGRG3, ITGAM, HYCC2, APOBR, TSPAN32,
SIRPG, LILRA6, HLA-C, ADGRE3, SYK, RIPK3, HCST, ST8SIA4, PPP1R18, ZFAND2B, SIGLEC5, GLIPR2, SIGLEC7, LAPTM5, MARK2, HCK, ZNF467, GNB2, ITGAL, RAC2, RIPOR2, RNF44, TBXAS1, MPIG6B, UBALD2,
GPR171, SPI1, CYBA, GMFG, NCF1B, HPSE, SLX1A, ALOX5, NADSYN1, ELF4, CHST15, CEACAM21, NDST2, STRAP, GIMAP4, IL10RB, C1orf162, C16orf54, MTMR3, HCG27, S100A9, CARINH, CARD8, SHISA5, TLR5
